# Larsen syndrome

Organism: Caenorhabditis elegans
Source: Alliance of Genome Resources disease annotations
Evidence codes: IEA electronic annotation

A syndrome that is characterized by autosomal dominant inheritance of large-joint dislocations and characteristic craniofacial abnormalities.

Associated genes (1):
- fln-1 (Calponin-homology (CH) domain-containing protein;FiLamiN (actin binding protein) homolog): implicated via orthology, IEA based on FLNB (Hsa)

Identifier: DOID:14764
Synonyms: dominant Larsen syndrome; Larsen syndrome, autosomal dominant; Larsen syndrome, dominant type; LRS
Parent terms: is a autosomal dominant disease; is a cleft palate; is a Joint Dislocations; is a Larsen Syndromes; is a Tooth Abnormalities; is a cleft lip
